Renoprival Hypertension
Homo sapiens, Rat Genome Database disease ontology annotations

Identifier: DOID:9003106
Parent terms: is a renal hypertension
Evidence codes: ISO sequence orthology

Genes annotated directly (1):
- CAT (catalase): ISO PMID:22733796
